# physiology

Organism: Homo sapiens
Source: Harmonizome dataset GeneRIF Biological Term Annotations
Set type: biological term
Association: gene-biological term associations from literature-supported statements describing functions of genes
Measurement: association by literature curation

Genes (216):
RXFP1, AGT, CLU, AR, WWTR1, TNFSF18, HTR4, RETN, TAS2R38, SOST, INSR, LEP, COMT, RHOB, ADM2, KCNH2, CHRNA5, GJD2, TRPV3, SNCG, STX5, IL15RA, NPHS2, RAB3D, CHRNA7,
IGFBP7, PDX1, TNFRSF11B, UCN, SLC17A9, ORAI1, LEPQTL1, HTR1B, HCRT, GRM5, MRLN, AMH, SLC10A2, DRD2, ADM, FECH, SP7, IL15, STIM2, GDNF, AHR, CLDN2, LRP4, PSIP1, VEGFA,
PSEN2, ADK, CAMP, TRPM8, CRKL, P4HTM, CHRD, NRG3, PARK7, SLC4A1, SNAI2, PPARD, PPARGC1B, CHIT1, SGCE, INPP5D, PRSS1, KCNIP4, PRG4, TP53, BRAF, ESR2, IGFBP5, MIR204, TFPI,
NR1H2, DTNBP1, RGS5, SST, CHI3L1, GPR17, C5AR1, PPARA, IGF2, HSD11B1, SNCA, MC1R, SCN2A, ABL1, TGFB1, ESR1, CD9, PROC, MT-TL1, IGFBP3, AKT1, IGFBP6, HSP90AA1, STK39, NUCB2,
A2M, HTR7, PER3, MYLIP, BCL2L11, LRP1, SMARCA4, CNTF, PECAM1, MECP2, VLDLR, RELA, NOTCH3, ELAVL4, MAPK8, CCM2, AKR1C3, TNNT2, HTR2B, TSPY1, SLC26A4, MET, MUC16, BCL2, RHD,
DUSP2, NFATC2, CHIA, ING4, GPER1, IFIH1, KISS1R, ANGPTL8, CHRNA4, GMPPB, EGLN2, GRM3, IL21, CR1, MAPT, ATP1A4, ATG4D, AQP1, GPR55, INS, SIGLEC11, AGER, HMGA2, PYY, TRAF3,
MTOR, LMNB1, CASQ2, NPR2, FKBP10, OPRPN, IFNG, CXCL12, ADAM17, SMR3A, ADAM10, IL33R, IL2, MUC19, NCS1, CSF1R, KCNJ10, GH2, GFPT1, GJA1, DIO1, AGTRAP, KLF6, CFTR, FLOT2,
ATP6V0A2, CYP27B1, SIRT1, ADCY10, REST, ITGA2B, PRKN, EPO, NR1H3, BMP7, PTHLH, NFKBIA, RHOA, SMURF1, MFN2, FLT1, UTS2, HTR1A, C4A, LGALS1, CD200R1, IL1B, BDNF, CAMLG, PPARG,
C4B, IL4, MAP3K7, TARDBP, CGB3, CXCR4, MIR211, APP, BRS3, EGFR, KLF11, NF1, GHRL, SCARB1, CD200, CYP19A1
